Organism: Mus musculus
Source: Gene Ontology annotations
Aspect: molecular function
Evidence codes: IEA electronic annotation; IMP mutant phenotype; ISO sequence orthology; ISS sequence or structural similarity

Genes annotated directly (3):
- Dusp3 (dual specificity phosphatase 3 (vaccinia virus phosphatase VH1-related)): enables, IMP (has input Egfr; occurs in embryonic fibroblast; part of cellular response to epidermal growth factor stimulus) PMID:28759036
- Hyal2 (hyaluronoglucosaminidase 2): enables, ISS; IEA; ISO
- Ahsg (alpha-2-HS-glycoprotein): enables, ISO

GO term: receptor signaling protein tyrosine kinase inhibitor activity
Stops, prevents or reduces the activity of a receptor signaling protein tyrosine kinase.
Identifier: GO:0030294
Synonyms: receptor signalling protein tyrosine kinase inhibitor activity
Parent terms: is a protein tyrosine kinase inhibitor activity
